Set: AKR1C4
Species: Homo sapiens
Database: Harmonizome dataset Pathway Commons Protein-Protein Interactions
Description: aldo-keto reductase family 1, member C4. This gene encodes a member of the aldo/keto reductase superfamily, which consists of more than 40 known enzymes and proteins. These enzymes catalyze the conversion of aldehydes and ketones to their corresponding alcohols by utilizing NADH and/or NADPH as cofactors. The enzymes display overlapping but distinct substrate specificity. This enzyme catalyzes the bioreduction of chlordecone, a toxic organochlorine pesticide, to chlordecone alcohol in liver. This gene shares high sequence identity with three other gene members and is clustered with those three genes at chromosome 10p15-p14. [provided by RefSeq, Jul 2008] (NCBI Entrez Gene Database, 1109)
Link: http://www.ncbi.nlm.nih.gov/gene/1109
Set type: interacting protein
Association: protein-protein associations from low-throughput or high-throughput protein-protein interaction data
Measurement: association by data aggregation

Genes (6):
- UBC (ubiquitin C)
- HNF1A (HNF1 homeobox A)
- RBP2 (retinol binding protein 2)
- HNF4A (hepatocyte nuclear factor 4 alpha)
- ONECUT1 (one cut homeobox 1)
- BAG3 (BAG cochaperone 3)
